# SPIC (Spi-C transcription factor)

Organism: Homo sapiens
Source: ChEA3 tissue library, circulatory
Content: genes co-expressed with the factor in samples of this tissue

Co-expressed genes (300):
DEFA1B, RP5-1092L12.2, GPA33, MROH9, TIMD4, FCGR3B, TRAJ43, TRAJ55, RP11-558F24.2, SIRPG, PZP, TRBV6-8, GNAT3, PZP2P, TRBV23-1, RP11-327P2.7, TRAJ10, VNN2, TRAJ48, SUPT4H1P2, RP11-317B3.2, STAB2, RP11-271K11.5, TRBJ1-5, CTD-2193P3.1,
TRAJ9, AQP7P5, CXCR2P1, TRBV16, TRAJ1, TRBV7-5, TRBV12-1, MGAM2, TRAJ8, TRBV6-6, ARG1, CAMK4, TRAJ52, TRAJ51, LEF1, OR10G2, TRAJ20, FKBP5, RASGRP2, C11orf65, TRAJ7, LRRC37A2, TRAJ23, RDM1, MRPS17P5,
TRAJ37, RP11-995C19.2, GOLGA5P1, SORL1, LIFR, TRAJ28, TRAJ25, BTNL9, BTLA, TRBV15, TRAJ31, TRAJ6, TRAJ27, TRBJ1-6, CTB-133G6.1, TXK, ATM, RP13-93L13.1, TRAJ29, TRAJ2, TRAJ3, TRAJ46, RP11-1008M1.1, IKZF1, OR5H6,
TRBV7-6, DENND2D, RBBP8P1, TRAJ30, TRAV17, ATP5MC2P3, SLC26A7, PCDH11Y, IPCEF1, FNDC9, RP11-312P21.2, TXNIP, KBTBD11, TRAV12-1, NKTR, RP11-241M13.2, TRAJ11, GVINP1, CD3E, SCML4, HSPE1P11, AC010086.1, CTHRC1P1, TRAJ41, CCNG1P1,
OR1X5P, CD200R1, TCF7, TRAJ42, OR5H2, IGHVIII-2-1, TRAJ18, FP325317.1, RP11-564A8.8, FYB1, LRRC37A3, ELOA3DP, RP3-340B19.5, P2RY13, TRAJ17, ZNF831, RBL2, RP11-798G7.4, RP11-619A10.1, SELL, TBC1D10C, ADAMDEC1, HNRNPA1P76, C11orf21, YES1P1,
TRAJ21, RP11-182I10.1, OR2AI1P, MS4A4E, TRABD2A, APOOP1, IKZF2, CELF2, SNRPGP18, TRAF3IP3, TRAJ36, TRAV27, TRAJ24, KANSL1, CNR1, PNISR, RP11-755J8.1, OGT, TMC8, TRAV3, STK17B, MPO, ATOSA, GPR160, RP3-422G23.3,
ZFAND5, FOXO3, FAM185BP, CSF3R, TRBV5-1, PDSS1P1, ARL17B, SHOC1, RESF1, RP11-182I10.2, AGTR1, IL1R2, ANKRD20A8P, NLRP6, CTD-3116E22.6, LY9, CCL21, ADH1B, TRBV4-3, SNX18P14, RP11-241F15.3, TENM1, LRRN2, FCRL1, BCAS2P2,
PAPLN, MPV17L, IL7R, SMCHD1, SPDYE11, SELENOP, MTND4P11, DDX17, RP3-509L4.3, FDCSP, PARVG, MAK, LOC100421166, ADORA3, SLC11A1, ANKRD18DP, TRAJ16, ZBTB16, LRRC37B, PIK3IP1, SH3GL1P1, DPEP2, LRRC37BP1, SIGLEC1, RP11-52I18.1,
B3GALNT1P1, RSRP1, RP11-22B10.3, RP11-927P21.12, TLDC2, SCN4A, SPDYE9, RBM39, HAL, RP11-236F9.2, IL16, STK4, DDX18P5, CD163, TSC22D3, SMG1P1, KATNBL1P1, TRBV27, N4BP2L2, HP1BP3, USP15, BECN1P2, IGLJ1, KRTAP12-2, RP11-453D21.1,
RP11-502M1.1, TRAV11, TRBV5-5, TRBV6-1, FMO2, CTD-2062A1.2, FAM13C, NPIPB5, TRAJ14, RP11-438F14.10, GLT1D1, ITK, OCA2, ZNF207, AQP7, RP11-705C15.2, APOBR, OXNAD1, TXLNGY, CD5L, RP11-678G14.6, TNFSF11, FCMR, AP000445.2, RP11-473O4.1,
SERINC5, ANKRD29, RCAN3, MYB, DMTF1, DDX18P1, HINT2P1, GPR34, GPR174, PHC3, RP11-2H8.4, TRBV5-6, ETS1, DAPP1, TEX47, ZPR1P1, CD36, CPM, AIRE, TRBJ1-4, TRAJ38, RP11-428I12.1, MTCO2P11, N4BP2L1, FGD2,
SLC68A2P, RP5-1049G16.4, FHIT, ADGRE4P, TRBV28, RP1-151B14.9, MYO3A, CREBRF, RP11-288K12.1, FLT3, TMEM63A, SESN1, JAK3, CYP4A44P, MCRIP2P2, HNRNPH1, RNF138P1, PLEKHH2, TRBJ1-1, P2RY12, TRAJ33, ACAP1, RP11-511I11.2, AC022819.1, ZBTB44
